Organism: Rattus norvegicus
Source: Gene Ontology annotations
Aspect: cellular component
Evidence codes: ISO sequence orthology

Genes annotated directly (1):
- Egfr (epidermal growth factor receptor): located in, ISO

GO term: multivesicular body, internal vesicle lumen
The volume enclosed by the membrane of the multivesicular body internal vesicle.
Identifier: GO:0097489
Parent terms: is a vesicle lumen; is a endosomal intralumenal vesicle lumen; part of multivesicular body, internal vesicle
